Gene set: Elevated white blood cell count
Species: Homo sapiens
Database: Enrichr library PheWeb 2019
Set type: genes mapped to variants associated with a trait
Resource: http://pheweb.sph.umich.edu/

Genes (30):
- AADAT (aminoadipate aminotransferase)
- ADAMTS18 (ADAM metallopeptidase with thrombospondin type 1 motif 18)
- ALCAM (activated leukocyte cell adhesion molecule)
- CD226 (CD226 molecule)
- CDH13 (cadherin 13)
- CRIPTO (cripto, EGF-CFC family member)
- DGKB (diacylglycerol kinase beta)
- EIF2B3 (eukaryotic translation initiation factor 2B subunit gamma)
- GATB (glutamyl-tRNA amidotransferase subunit B)
- JARID2 (jumonji and AT-rich interaction domain containing 2)
- KIF20B (kinesin family member 20B)
- LMO7DN (LMO7 downstream neighbor)
- MECOM (MDS1 and EVI1 complex locus)
- MED13L (mediator complex subunit 13L)
- NEDD1 (NEDD1 gamma-tubulin ring complex targeting factor)
- NUDT7 (nudix hydrolase 7)
- OTOL1 (otolin 1)
- PLAAT1 (phospholipase A and acyltransferase 1)
- PTPRD (protein tyrosine phosphatase receptor type D)
- RP11-94B19.4
- SEC22C (SEC22 homolog C, vesicle trafficking protein)
- SLC1A6 (solute carrier family 1 member 6)
- SLC22A24 (solute carrier family 22 member 24)
- SLC45A1 (solute carrier family 45 member 1)
- SS18L2 (SS18 like 2)
- TCERG1L (transcription elongation regulator 1 like)
- THSD7A (thrombospondin type 1 domain containing 7A)
- TRPC5 (transient receptor potential cation channel subfamily C member 5)
- UNCX (UNC homeobox)
- ZNF320 (zinc finger protein 320)
